L-Tyrosine
Homo sapiens, Harmonizome dataset HMDB Metabolites of Enzymes

An optically active form of tyrosine having L-configuration. (Chemical Entities of Biological Interest Ontology, CHEBI_17895)

Link: http://www.hmdb.ca/metabolites/HMDB00158
Set type: metabolite
Association: protein-metabolite associations by manual literature curation
Measurement: association by literature curation

Genes (17):
GOT1 PAH EGFR TAT TTL SLC16A10 DDC YARS1 TH TPO GOT2 IYD SLC16A2 TYR FGFR1 IL4I1 YARS2
